# metanephric collecting duct development

Organism: Homo sapiens
Source: Harmonizome dataset GO Biological Process Annotations 2023
Set type: biological process
Association: gene-biological process associations from curated gene annotations
Measurement: association by literature curation

The process whose specific outcome is the progression of a collecting duct in the metanephros over time, from its formation to the mature structure. The collecting duct responds to vasopressin and aldosterone to regulate water, electrolyte and acid-base balance. The collecting duct is the final common path through which urine flows before entering the ureter and then emptying into the bladder. (Gene Ontology, GO_0072205)

Genes (6):
BMP4 PAX2 PKD1 PTCH1 SHH WNT7B

Link: http://amigo.geneontology.org/amigo/term/GO_0072205
